Organism: Homo sapiens
Source: Enrichr library TRANSFAC and JASPAR PWMs
Set type: genes with a predicted binding motif of a transcription factor near the promoter
Resource: http://jaspar.genereg.net/html/DOWNLOAD/

Genes (87):
TDRD10, PHACTR1, LYPD1, PAPOLB, TANC2, RGMA, ELK1, SPANXA2, PIK3C2A, MYH1, PDE8A, POMT1, SPANXC, ATP13A4, LIX1, GRM5, CPQ, DROSHA, GABRA1, ZNF490, ANKRD49, KATNBL1, LOC100129636, LOC728460, CALD1,
NDUFB6, KIAA1217, TSLIG3A, TFAP2B, SPP1, SELENOT, GAP43, CD69, SI, PCDHGA11, AKR1C2, BRIX1, CTXN3, GALE, CHODL, IL18R1, HMCN1, CXorf51A, FAM184B, SLC25A26, PPP4R4, SPANXD, SPATA9, OR52N5, SPARC,
KCNAB1, ATP6V1B2, TLE5, REDIC1, MYO5A, PTPDC1, DHX32, EML6, ZNF527, ZNF20, SPZ1, SPANXB1, ZSCAN20, JCHAIN, RGS20, ARL14EP, SATB2, GPX1, RMDN2, PIK3R1, B9D1, RASSF8, SMAP2, TMT1B, RNF128,
ZBED11, BANP, TM7SF3, NECTIN4, TARS2, FBXO11, KITLG, ABCC11, SPANXA1, SETD3, INTS8, OLFM3

Gene list: HNF1B (human)
